Worth syndrome
Danio rerio, Alliance of Genome Resources disease annotations

A hyperostosis that has material basis in a mutation in the LRP5 gene which results in increased bone density and bony structures located in palate.

Identifier: DOID:0080037
Synonyms: autosomal dominant endosteal hyperostosis; autosomal dominant osteosclerosis; autosomal dominant osteosclerosis, Worth type; autosomal dominant osteosclerosis, Worth type with torus palatinus; benign form of Worth hyperostosis corticalis generalisata with torus platinus; benign hyperostosis corticalis generalisata
Parent terms: is a autosomal dominant disease; is a osteopetrosis; is a hyperostosis; is a syndrome; is a osteosclerosis; is a Craniofacial Abnormalities
Evidence codes: IEA electronic annotation

Associated genes (1):
- lrp5 (low density lipoprotein receptor-related protein 5): implicated via orthology, IEA based on LRP5 (Hsa)
